Organism: Mus musculus
Source: MSigDB 2026.2.Mm, GO biological process

Members (37):
- Trim24 (tripartite motif-containing 24)
- Bmp7 (bone morphogenetic protein 7)
- Ncoa3 (nuclear receptor coactivator 3)
- Alpl (alkaline phosphatase, liver/bone/kidney)
- Kank2 (KN motif and ankyrin repeat domains 2)
- Cyp27b1 (cytochrome P450, family 27, subfamily b, polypeptide 1)
- Gdap1 (ganglioside-induced differentiation-associated-protein 1)
- Snai2 (snail family zinc finger 2)
- Rxrb (retinoid X receptor beta)
- Ubr5 (ubiquitin protein ligase E3 component n-recognin 5)
- Penk (preproenkephalin)
- Stc2 (stanniocalcin 2)
- Sfrp1 (secreted frizzled-related protein 1)
- Cdkn2d (cyclin dependent kinase inhibitor 2D)
- Kdm6a (lysine (K)-specific demethylase 6A)
- Fes (Fes proto-oncogene, tyrosine kinase)
- Pim1 (Pim1, proto-oncogene, serine/threonine kinase)
- Vdr (vitamin D (1,25-dihydroxyvitamin D3) receptor)
- Spp1 (secreted phosphoprotein 1)
- Tyr (tyrosinase)
- Rxra (retinoid X receptor alpha)
- Kl (klotho)
- Med1 (mediator complex subunit 1)
- Phex (phosphate regulating endopeptidase homolog, X-linked)
- Slc22a4 (solute carrier family 22 (organic cation transporter), member 4)
- Pdia3 (protein disulfide isomerase associated 3)
- Mn1 (Mn1 proto-oncogene, transcriptional regulator)
- Snw1 (SNW domain containing 1)
- Tpcn2 (two pore segment channel 2)
- Cdon (cell adhesion associated, oncogene regulated)
- Stc1 (stanniocalcin 1)
- Casr (calcium-sensing receptor)
- Tgfb1 (transforming growth factor, beta 1)
- Gprin3 (GPRIN family member 3)
- Pth (parathyroid hormone)
- Cyp24a1 (cytochrome P450, family 24, subfamily a, polypeptide 1)
- Trim25 (tripartite motif-containing 25)

Set: GOBP_RESPONSE_TO_VITAMIN_D
response to vitamin D
Exact source: GO:0033280
